Echovirus E2 VP4
Homo sapiens, Enrichr library Virus-Host PPI P-HIPSTer 2020

Set type: human proteins that interact, or are predicted to interact, with a virus or viral protein
Resource: http://phipster.org/

Genes (20):
ATM, B2M, BLK, CUL3, EGFR, EIF2AK2, GRB2, HLA-DMA, HSP90AA1, NMT1, OC90, SQSTM1, SRC, SRMS, STAT1, STAT3, SUMO1, SUMO2, UBC, UBD
